Organism: Mus musculus
Source: Gene Ontology annotations
Aspect: cellular component
Evidence codes: IBA biological aspect of ancestor; IDA direct assay; IEA electronic annotation; ISO sequence orthology; NAS non-traceable author statement

Genes annotated directly (7):
- Dync1i2: part of, NAS PMID:24986880
- Dync1li2: part of, NAS PMID:24986880
- Disc1 (disrupted in schizophrenia 1): part of, ISO; IEA
- Dynlt1b: part of, NAS PMID:24986880
- Dynll1: part of, IDA PMID:14561217; NAS PMID:24986880; IEA
- Dynlrb1: part of, NAS PMID:24986880
- Dync1h1: part of, NAS PMID:24986880; IEA

Genes annotated directly: part of, IEA (12):
- Dnah12
- Dynll2
- Dnhd1
- BC048507 (cDNA sequence BC048507)
- Dnah7c
- Dnah3
- Dync2h1
- Dnah7b
- Dnal4
- Dnah7a
- Dnah8
- Dnah5

Genes annotated directly: part of, IEA; IBA (8):
Dnah1, Dnah10, Dnah11, Dnah14, Dnah17, Dnah2, Dnah6, Dnah9

Further genes annotated to more specific terms (28):
Dynlt4, Odad1, Nme8, Cfap70, Dctn4, Dnai4, Dynlt2a1, Dnai3, Dync2i2, Dnai2, Dynlt5, Dync1li1, Dync2li1, Dynlrb2, Dnai7, Tpr, Dync2i1, Dync1i1, Dynlt3, Dctn1, Drc1, Nudcd3, Snx4, Dnal1, Drc2,
Dnaaf19, Dynlt2b, Dnai1

GO term: dynein complex
Any of several large complexes that contain two or three dynein heavy chains and several light chains, and have microtubule motor activity.
Identifier: GO:0030286
Parent terms: is a microtubule associated complex; is a catalytic complex
Child terms with annotated genes: axonemal dynein complex (27); cytoplasmic dynein complex (25)
